Disease: adrenocortical carcinoma
Species: Drosophila melanogaster
Database: Alliance of Genome Resources disease annotations
Description: An adrenal cortex cancer that forms in the outer layer of tissue of the adrenal gland and that has material basis in abnormally proliferating cells derives from epithelial cells.
Identifier: DOID:3948
Synonyms: adrenal cortex carcinoma; adrenal cortical carcinoma; adrenal cortical carcinomas; adrenocortical carcinomas; carcinoma of the adrenal cortex
Parent terms: is a adenocarcinoma; is a adrenal cortex cancer
Evidence codes: IEA electronic annotation

Associated genes (1):
- p53 (p53): implicated via orthology, IEA based on TP53 (Hsa)
